Organism: Homo sapiens
Source: Enrichr library Rummagene transcription factors
Set type: gene sets mined from supplementary tables of open-access papers
Resource: https://rummagene.com/

Genes (138):
- VWA3B (von Willebrand factor A domain containing 3B)
- DNMT3B (DNA methyltransferase 3 beta)
- SH2B2 (SH2B adaptor protein 2)
- ADAMTS7 (ADAM metallopeptidase with thrombospondin type 1 motif 7)
- PRDM1 (PR/SET domain 1)
- CHD5 (chromodomain helicase DNA binding protein 5)
- DPP6 (dipeptidyl peptidase like 6)
- DNAJB6 (DnaJ heat shock protein family (Hsp40) member B6)
- SIDT2 (SID1 transmembrane family member 2)
- BUB1B-PAK6 (BUB1B-PAK6 readthrough)
- CTC1 (CST telomere replication complex component 1)
- ADCY2 (adenylate cyclase 2)
- PRKAG2 (protein kinase AMP-activated non-catalytic subunit gamma 2)
- MX1 (MX dynamin like GTPase 1)
- LTBP3 (latent transforming growth factor beta binding protein 3)
- TPGS1 (tubulin polyglutamylase complex subunit 1)
- MAGI1 (membrane associated guanylate kinase, WW and PDZ domain containing 1)
- GGT5 (gamma-glutamyltransferase 5)
- KASH5 (KASH domain containing 5)
- GNA14 (G protein subunit alpha 14)
- NKAIN3 (sodium/potassium transporting ATPase interacting 3)
- SPIDR (scaffold protein involved in DNA repair)
- TRIM25 (tripartite motif containing 25)
- CSMD2 (CUB and Sushi multiple domains 2)
- RAB7A (RAB7A, member RAS oncogene family)
- HSPA12B (heat shock protein family A (Hsp70) member 12B)
- IGSF9B (immunoglobulin superfamily member 9B)
- MYH7B (myosin heavy chain 7B)
- MGST1 (microsomal glutathione S-transferase 1)
- TRPV1 (transient receptor potential cation channel subfamily V member 1)
- RGS14 (regulator of G protein signaling 14)
- SLC7A8 (solute carrier family 7 member 8)
- MAST4 (microtubule associated serine/threonine kinase family member 4)
- MAST1 (microtubule associated serine/threonine kinase 1)
- FGF7 (fibroblast growth factor 7)
- KRT12 (keratin 12)
- PEX5L (peroxisomal biogenesis factor 5 like)
- CHRM1 (cholinergic receptor muscarinic 1)
- DUSP29 (dual specificity phosphatase 29)
- IGSF9 (immunoglobulin superfamily member 9)
- NOS3 (nitric oxide synthase 3)
- SETD4 (SET domain containing 4)
- MAN2B1 (mannosidase alpha class 2B member 1)
- BCL11B (BCL11 transcription factor B)
- HEY2 (hes related family bHLH transcription factor with YRPW motif 2)
- PACSIN1 (protein kinase C and casein kinase substrate in neurons 1)
- ADARB2 (adenosine deaminase RNA specific B2 (inactive))
- CD48 (CD48 molecule)
- NRXN1 (neurexin 1)
- DEFB123 (defensin beta 123)
- REX1BD (required for excision 1-B domain containing)
- NKAIN1 (sodium/potassium transporting ATPase interacting 1)
- ANO2 (anoctamin 2)
- DENND2B (DENN domain containing 2B)
- PRSS21 (serine protease 21)
- MS4A15 (membrane spanning 4-domains A15)
- RIPOR2 (RHO family interacting cell polarization regulator 2)
- GRIK4 (glutamate ionotropic receptor kainate type subunit 4)
- NLRP12 (NLR family pyrin domain containing 12)
- ZNF423 (zinc finger protein 423)
- TRPM4 (transient receptor potential cation channel subfamily M member 4)
- ATP10A (ATPase phospholipid transporting 10A (putative))
- LRP1 (LDL receptor related protein 1)
- TENM4 (teneurin transmembrane protein 4)
- HTR4 (5-hydroxytryptamine receptor 4)
- MBTPS1 (membrane bound transcription factor peptidase, site 1)
- PRMT2 (protein arginine methyltransferase 2)
- RAB40C (RAB40C, member RAS oncogene family)
- LAMB2 (laminin subunit beta 2)
- KLK15 (kallikrein related peptidase 15)
- TMEM232 (transmembrane protein 232)
- KIF7 (kinesin family member 7)
- EBF4 (EBF transcription factor 4)
- RAB31 (RAB31, member RAS oncogene family)
- PRR23A (proline rich 23A)
- PRR23B (proline rich 23B)
- NTN1 (netrin 1)
- ARHGEF10 (Rho guanine nucleotide exchange factor 10)
- PRSS50 (serine protease 50)
- TFDP2 (transcription factor Dp-2)
- GRM1 (glutamate metabotropic receptor 1)
- HSPA12A (heat shock protein family A (Hsp70) member 12A)
- TMED10 (transmembrane p24 trafficking protein 10)
- WDR27 (WD repeat domain 27)
- PGBD5 (piggyBac transposable element derived 5)
- DAPL1 (death associated protein like 1)
- TRPM1 (transient receptor potential cation channel subfamily M member 1)
- A1BG (alpha-1-B glycoprotein)
- PIK3R6 (phosphoinositide-3-kinase regulatory subunit 6)
- GABRB3 (gamma-aminobutyric acid type A receptor subunit beta3)
- SPATS2 (spermatogenesis associated serine rich 2)
- NRP2 (neuropilin 2)
- SALL3 (spalt like transcription factor 3)
- SMIM24 (small integral membrane protein 24)
- TBC1D16 (TBC1 domain family member 16)
- SLC35F3 (solute carrier family 35 member F3)
- MX2 (MX dynamin like GTPase 2)
- PRR23C (proline rich 23C)
- PLXNA1 (plexin A1)
- CRISP2 (cysteine rich secretory protein 2)
- BFSP2 (beaded filament structural protein 2)
- PAK6 (p21 (RAC1) activated kinase 6)
- GDF15 (growth differentiation factor 15)
- SERPINB6 (serpin family B member 6)
- RGR (retinal G protein coupled receptor)
- WSCD2 (WSC domain sialate O sulfotransferase 2)
- MYRF (myelin regulatory factor)
- DOCK2 (dedicator of cytokinesis 2)
- CACNG7 (calcium voltage-gated channel auxiliary subunit gamma 7)
- PLAGL1 (PLAG1 like zinc finger 1)
- NOM1 (nucleolar protein with MIF4G domain 1)
- PARD3 (par-3 family cell polarity regulator)
- TSKS (testis specific serine kinase substrate)
- SNAI3 (snail family transcriptional repressor 3)
- EPB42 (erythrocyte membrane protein band 4.2)
- HCN2 (hyperpolarization activated cyclic nucleotide gated potassium and sodium channel 2)
- CELSR1 (cadherin EGF LAG seven-pass G-type receptor 1)
- SAMD11 (sterile alpha motif domain containing 11)
- SNRNP27 (small nuclear ribonucleoprotein U4/U6.U5 subunit 27)
- ESRRG (estrogen related receptor gamma)
- CRTAC1 (cartilage acidic protein 1)
- SLC52A3 (solute carrier family 52 member 3)
- PSMB2 (proteasome 20S subunit beta 2)
- ENPP6 (ectonucleotide pyrophosphatase/phosphodiesterase 6)
- ANKRD53 (ankyrin repeat domain 53)
- CCDC152 (coiled-coil domain containing 152)
- PRX (periaxin)
- TECPR1 (tectonin beta-propeller repeat containing 1)
- DPEP3 (dipeptidase 3)
- RHOD (ras homolog family member D)
- NTM (neurotrimin)
- DPEP1 (dipeptidase 1)
- CDHR1 (cadherin related family member 1)
- IGF2BP1 (insulin like growth factor 2 mRNA binding protein 1)
- FBXL18 (F-box and leucine rich repeat protein 18)
- ABCA13 (ATP binding cassette subfamily A member 13)
- CES3 (carboxylesterase 3)
- WNT6 (Wnt family member 6)

Gene set: PMC6487024-13148 2019 658 MOESM2 ESM.xlsx-S3-ADNP-1 DMRs-Unnamed 11 ADNP
Study: PMC6487024
